Acrodermatitis enteropathica
Homo sapiens, Enrichr library Jensen DISEASES

Set type: genes associated with a disease
Resource: http://diseases.jensenlab.org/

Genes (16):
- TMPO (thymopoietin)
- DZIP1 (DAZ interacting zinc finger protein 1)
- SLC39A2 (solute carrier family 39 member 2)
- SLC30A5 (solute carrier family 30 member 5)
- SLC39A1 (solute carrier family 39 member 1)
- SLC30A6 (solute carrier family 30 member 6)
- SLC30A7 (solute carrier family 30 member 7)
- SLURP1 (secreted LY6/PLAUR domain containing 1)
- TREH (trehalase)
- YJU2B (YJU2 splicing factor homolog B)
- ERCC8 (ERCC excision repair 8, CSA ubiquitin ligase complex subunit)
- REPIN1 (replication initiator 1)
- LCT (lactase)
- SLC30A2 (solute carrier family 30 member 2)
- SLC39A5 (solute carrier family 39 member 5)
- SLC39A4 (solute carrier family 39 member 4)
